Disease: spermatogenic failure 58
Species: Rattus norvegicus
Database: Rat Genome Database disease ontology annotations
Description: A spermatogenic failure characterized by multiple morphologic abnormalities of the flagella and immotile or severely reduced progressive motility of sperm that has material basis in homozygous or compound heterozygous mutation in the IFT74 gene on chromosome 9p21.2.
Identifier: DOID:0112352
Synonyms: MMAF; MULTIPLE MORPHOLOGICAL ANOMALIES OF SPERM FLAGELLA; SPGF58
Parent terms: is a autosomal recessive disease; is a spermatogenic failure
Evidence codes: ISO sequence orthology

Genes annotated directly (1):
- Ift74 (intraflagellar transport 74): ISO from OMIM; ISO from ClinVar PMID:25741868
